Organism: Homo sapiens
Source: Harmonizome dataset GO Biological Process Annotations 2023
Set type: biological process
Association: gene-biological process associations from curated gene annotations
Measurement: association by literature curation

Genes (11):
- BCAT2 (branched chain amino acid transaminase 2)
- OTC (ornithine transcarbamylase)
- BCAT1 (branched chain amino acid transaminase 1)
- ALDH18A1 (aldehyde dehydrogenase 18 family member A1)
- MTHFD1 (methylenetetrahydrofolate dehydrogenase, cyclohydrolase and formyltetrahydrofolate synthetase 1)
- HACL2 (2-hydroxyacyl-CoA lyase 2)
- CPS1 (carbamoyl-phosphate synthase 1)
- CAD (carbamoyl-phosphate synthetase 2, aspartate transcarbamylase, and dihydroorotase)
- PAH (phenylalanine hydroxylase)
- SDS (serine dehydratase)
- SDSL (serine dehydratase like)

Gene set: alpha-amino acid biosynthetic process
The chemical reactions and pathways resulting in the formation of an alpha-amino acid. (Gene Ontology, GO_1901607)
Link: http://amigo.geneontology.org/amigo/term/GO_1901607
